dendritic spine morphogenesis
Homo sapiens, miEAA, miRPathDB GO Biological process mature

microRNAs (6):
- hsa-miR-223-3p
- hsa-miR-133a-3p
- hsa-miR-451a
- hsa-miR-22-3p
- hsa-miR-21-5p
- hsa-miR-10a-5p
